Organism: Dictyostelium discoideum
Source: Gene Ontology annotations
Aspect: biological process
Evidence codes: IBA biological aspect of ancestor

Genes annotated directly (3):
- xrcc3 (AAA ATPase domain-containing protein): involved in, IBA
- DDB_G0273139 (hypothetical protein): involved in, IBA
- DDB_G0273611 (hypothetical protein): involved in, IBA

Further genes annotated to more specific terms (1):
- DDB_G0284507 (hypothetical protein)

GO term: DNA recombinase assembly
The aggregation, arrangement and bonding together of strand exchange proteins (recombinases) into higher order oligomers on single-stranded DNA.
Identifier: GO:0000730
Synonyms: Rad51 nucleoprotein filament formation
Parent terms: is a protein-DNA complex assembly; is a DNA repair complex assembly; part of double-strand break repair via synthesis-dependent strand annealing
Child terms with annotated genes: meiotic DNA recombinase assembly (1)
